# negative regulation of cardiac muscle tissue development

Organism: Macaca mulatta
Source: Gene Ontology annotations
Aspect: biological process
Evidence codes: IEA electronic annotation

Any process that stops, prevents, or reduces the frequency, rate or extent of cardiac muscle tissue development.

Genes annotated directly (2):
- FGF3 (fibroblast growth factor 3): involved in, IEA
- FGF8 (fibroblast growth factor 8): involved in, IEA

Identifier: GO:0055026
Synonyms: down regulation of cardiac muscle development; down-regulation of cardiac muscle development; downregulation of cardiac muscle development; negative regulation of heart muscle development
Parent terms: is a negative regulation of striated muscle tissue development; is a regulation of cardiac muscle tissue development
Regulates: negatively regulates cardiac muscle tissue development
